Gene set: PMC10451182__F2
Species: Homo sapiens
Database: Harmonizome dataset PFOCR Pathway Figure Associations 2024
Description: Intrinsic and extrinsic apoptotic pathways and confirmed target genes of miR-106a (Pathway Figure Optical Character Recognition, )
Study: PMC10451182
Link: https://pfocr.wikipathways.org/figures/PMC10451182__F2.html
Set type: pathway
Association: protein-pathway associations extracted from figures in published literature
Measurement: association by literature curation

Genes (7):
FAS, BID, PTEN, FAF1, TNF, FADD, BAX
